regulation of regulated secretory pathway
Homo sapiens, Harmonizome dataset GO Biological Process Annotations 2023

Any process that modulates the frequency, rate or extent of regulated secretory pathway. (Gene Ontology, GO_1903305)

Link: http://amigo.geneontology.org/amigo/term/GO_1903305
Set type: biological process
Association: gene-biological process associations from curated gene annotations
Measurement: association by literature curation

Genes (36):
SYT5, SYT7, RAB15, SNAPIN, VPS18, RAB27A, RIMS2, SYT15, SYT4, RPH3AL, SYT2, RIMS4, SYT9, SYT3, SYN1, RPH3A, SYT13, PREPL, DOC2B, SEPTIN5, RIMS3, RAB5A, TRPV6, RAB3A, DOC2A,
UNC13D, SYT17, SYT10, SYT6, SYT1, LRRK2, RIMS1, SYT11, RAB3D, DTNBP1, SYT8
